Transcription factor: ELK1 (ETS transcription factor ELK1)
Species: Homo sapiens
Database: ChEA3 tissue library, brain
Content: genes co-expressed with the factor in samples of this tissue

Co-expressed genes (300):
FKBP8 PHYHIP ABHD8 TLE5 GRK2 CBX7 DLG4 NDRG2 FAIM2 TEF KLC2 CPLX2 NCDN PACSIN1 AGAP3 TNFSF12 AJM1 SIRPA ABTB1 WBP2 IQSEC3 MTSS2 HCN2 GABRD ST6GALNAC6
IQSEC2 THRA PIP5K1C NR1D1 FXYD1 CRTC1 IGSF8 PRKAR1B SNCB LYNX1 DMTN ALDOC EEF1A2 KCNAB2 MAPK8IP3 SLC8A2 FAM107A PTPA RP5-1187M17.10 PDZD4 PPP2R5B ARHGEF25 NCS1 SNPH SEPTIN5
STX1B KCNC3 SPOCK2 MINK1 CTSF DGKZ ASPNAT SCN1B NEURL1 KIFC2 PPP1R9B GPR162 SCAMP5 NFIX TMCC2 JPH3 KNDC1 KCNJ9 MEF2D MGLL SLC22A17 DNAJB2 TOLLIP CAMTA2 TOM1L2
UNC5A MAP3K10 TUBB4A ATP6V1G2 MAPRE3 SYN1 TMEM151B GRINA ZER1 PRRT1 PPP1R1B SHISA4 KLHDC3 PSD ITPK1 BRSK1 AC255361.1 ATP1A1 FOXO4 NPTX1 ITM2C SYNGR1 CAMK2B TNK2 RUNDC3A
FBXO41 RUSC2 GOLGA7B TMEM59L PLEKHM2 CEP170B DAB2IP FBXL16 ARF3 PTK2B SPRYD3 JPH4 LGI3 GIT1 CDH22 GRIN2C CAMKK2 SLC12A5 YPEL3 FAM131B SLC6A17 CA11 NBL1 MAPK8IP2 NRXN2
APBB1 SLC25A23 GAS2L1 GDI1 HR RASD2 AIFM3 ADAM11 CLSTN1 MAPK8IP1 SLC17A7 CNTNAP1 SH3GL2 GABBR1 HPCAL1 JADE2 SLC6A7 NAPA ADORA1 TPPP PANX2 FAM163B SUN2 MT-ND4L NDRG1
PRKCG ARHGAP23 AGAP2 CLSTN3 DNM1 DIRAS1 HAPLN4 SHANK1 GNAO1 ATP6V0E2 STMN3 PTGDS PLEKHB1 CEND1 ZBTB4 ATN1 RHOB GPRC5B STXBP1 ADAP1 KCNC1 CAMKK1 CPLX1 NDRG4 IQSEC1
MTCH1 COBL SPOCK1 PRNP TNXB B4GAT1 SYNPO CSRP1 RASD1 KLF9 ANKH SH3GLB2 TUBA4A LMTK3 KCTD2 PRKCZ ENO2 RAB3A KIAA0513 KCNK1 ABCA2 DPP7 CLIP3 HTR5A ITM2B
APLP1 ATP1B2 CD99L2 PPFIA3 ZBTB47 CLPTM1 MT-ND1 MT-ND2 MAPK3 ITPKB OGDHL RAB11FIP5 NXPH3 PRRT2 GSK3A PPP1R16B RPS6KA4 GRIN1 SYP DNAJC5 PNPLA6 ATP1A3 BTBD2 FBXO44 HRH3
MT-ND3 SNTA1 SV2A GNG7 PPP2R2C CACNA1I ILRUN CASKIN1 NHERF2 GRAMD1B CRY2 B3GAT1 BEGAIN GAS7 GALNT9 LMTK1 ATP6AP1 HID1 NYAP1 MICAL2 SLC6A1 NPTXR MAP4 ACO2 NGB
PITPNM3 PPFIA4 SCN2B SCRT1 IRF2BP1 PPP1R12C RAP1GAP TTBK1 CADM3 SLC25A22 SCAF1 DKK3 MCF2L NSMF KIF1A EPHB6 RASGRF1 TESK1 BCL2L2 RHBDL1 BSG CLIP2 PDXP TPCN1 MLF2
ENHO SEPTIN4 RBFOX3 ATXN7L3 SEMA3G CRYAB PEA15 SNAP91 BIN1 S100A1 RNF112 NACC2 RPH3A MLLT6 PNMA8B PPP3R1 AGT ZNF358 PALM ADGRB2 CAMK2A HDAC5 SPTBN2 ADGRL1 DVL1
